# GUCCUUC

Organism: Mus musculus
Source: miEAA, miRBase Seed family mature

microRNAs (2):
- mmu-miR-6948-3p
- mmu-miR-7117-3p
